Intermittent Claudication
Homo sapiens, Harmonizome dataset HuGE Navigator Gene-Phenotype Associations

Set type: phenotype
Association: gene-phenotype associations by automated GWAS curation
Measurement: genetic association by text-mining

Genes (9):
- UGT1A1 (UDP glucuronosyltransferase family 1 member A1)
- MTHFR (methylenetetrahydrofolate reductase)
- ITGB3 (integrin subunit beta 3)
- WRN (WRN RecQ like helicase)
- F2 (coagulation factor II, thrombin)
- F5 (coagulation factor V)
- VEGFA (vascular endothelial growth factor A)
- ACE (angiotensin I converting enzyme)
- CDKN1B (cyclin dependent kinase inhibitor 1B)
